# Vascular smooth muscle cell(VSMC), Kidney

Organism: Mus musculus
Source: CellMarker 2.0
Tissue: Kidney
Condition: normal

Marker genes (2):
- Acta2 (actin alpha 2, smooth muscle, aorta): experiment (PMID 33837218)
- Cnn1 (calponin 1): experiment (PMID 33837218)

Cell Ontology: CL:0000359
Papers: Single-cell RNA sequencing reveals the mesangial identity and species diversity of glomerular cell transcriptomes. Nature communications 2021 (PMID 33837218)
